# GOBP_REGULATION_OF_TRANSMEMBRANE_TRANSPORTER_ACTIVITY

Organism: Mus musculus
Source: MSigDB 2026.2.Mm, GO biological process

regulation of transmembrane transporter activity

Members (169):
Adam22, Adrb1, Adrm1, Alox5, Amigo1, Ank3, Arc, Arln, Asic2, Asph, Atp2a1, Atp7a, Atpsckmt, Bmp4, Cabp1, Cacna1a, Cacna1f, Cacna2d1, Cacnb2, Cacnb3, Cacnb4, Cacng2, Cacng3, Cacng4, Cacng5,
Cacng7, Cacng8, Calm1, Calm2, Calm3, Casq1, Cbarp, Cfl1, Chp1, Clcn2, Cnih2, Cnih3, Cnksr3, Coa8, Cracr2a, Crbn, Crh, Crhbp, Ctss, Dapk1, Dlg4, Dnm2, Dysf, Edn1, Ednra,
Ehd3, Erln, Fgf12, Fgf13, Fgf14, Fmr1, Fxyd2, Gopc, Gper1, Gpr35, Grin2a, Grip1, Grk6, Gsg1l, Hcn1, Hpca, Htr3a, Htr3b, Ikbkb, Jph3, Jsrp1, Kcna1, Kcnab1, Kcnc1, Kcnc2,
Kcne1, Kcne2, Kcne3, Kcnj11, Kcnk3, Kcnq1, Kcnrg, Kif5b, Lgi1, Lrrc26, Lrrc38, Lrrc52, Lrrc55, Map3k7, Mink1, Mrln, Mtnr1b, Myo5a, Nedd4l, Nipsnap2, Nlgn1, Nlgn3, Nr3c2, Ntsr1, Oprl1,
Oprm1, Park7, Phb2, Pim1, Pink1, Pirt, Pkd2, Pla2g6, Plcg1, Plcg2, Pln, Ppargc1a, Prkg1, Prrt1, Psmc1, Psmc2, Psmc3, Psmc4, Psmc5, Psmc6, Psmd1, Psmd11, Psmd12, Psmd13, Psmd14,
Psmd2, Psmd3, Psmd7, Psmd8, Ptafr, Pten, Rasgrf1, Rasgrf2, Reln, Rgn, Rgs9, Rph3a, S100a1, Scn1b, Sco1, Selenon, Shisa9, Slc18a2, Slc25a4, Slc6a4, Sln, Snap25, Snx27, Sphk2, Stac,
Stac2, Stac3, Stim1, Stim2, Stimate, Strit1, Taco1, Tcaf1, Tesc, Tlr9, Tmem168, Trpc6, Ubqln1, Uchl5, Vamp2, Vmp1, Wnk2, Wnk3, Zfas1

Exact source: GO:0022898
